# regulation of protein localization to cell leading edge

Organism: Mus musculus
Source: Gene Ontology annotations
Aspect: biological process
Evidence codes: IMP mutant phenotype

Any process that modulates the frequency, rate or extent of protein localization to cell leading edge.

Genes annotated directly (1):
- Ednra (endothelin receptor type A): involved in, IMP (part of cardiac neural crest cell migration involved in outflow tract morphogenesis; part of embryonic heart tube development; has input Cdc42) PMID:31219639

Further genes annotated to more specific terms (2):
- Cfl1 (cofilin 1, non-muscle)
- Ripor2 (RHO family interacting cell polarization regulator 2)

Identifier: GO:1905871
Synonyms: regulation of protein localisation in cell leading edge; regulation of protein localisation to cell leading edge; regulation of protein localization in cell leading edge
Parent terms: is a regulation of protein localization
Regulates: regulates protein localization to cell leading edge
Child terms with annotated genes: negative regulation of protein localization to cell leading edge (1); positive regulation of protein localization to cell leading edge (1)
